Li-Fraumeni syndrome
Drosophila melanogaster, Alliance of Genome Resources disease annotations

A syndrome characterized by autosomal dominant inheritance of increased risk of developing several types of cancer, including breast cancer, osteosarcomata and soft tissue sarcomata.

Identifier: DOID:3012
Synonyms: LFS; Li-Fraumeni familiar cancer susceptibility syndrome; sarcoma, breast, leukaemia and adrenal gland syndrome; sarcoma, breast, leukemia, and adrenal gland (SBLA) syndrome; sarcoma family syndrome of Li and Fraumeni; SBLA syndrome
Parent terms: is a autosomal dominant disease; is a Hereditary Neoplastic Syndromes; is a DNA Repair-Deficiency Disorders
Child terms with annotated genes: Li-Fraumeni syndrome 1 (1); Li-Fraumeni syndrome 2 (1)
Evidence codes: IEA electronic annotation

Associated genes (1):
- p53 (p53): implicated via orthology, IEA based on TP53 (Hsa), tp53 (Dre)

Further genes annotated to more specific terms (1):
- lok (loki)
